microRNA: cfa-miR-8804
Species: Canis lupus familiaris
Database: miRDB v6.0
Method: targets predicted by MirTarget, scored from 50 to 100; a score above 80 is most likely real

Predicted targets, score 80 to 90 (29):
NFIA, CAMK2A, FABP4, SALL1, ATP5MC1, FAM168A, GTF2B, CD3G, CCN3, H2BC8, FOS, UBLCP1, SH3PXD2A, ADAMTS6, ADAM22, DLK1, PIGO, NHSL2, KIF14, AMMECR1, TBL1XR1, FGFR2, MCM4, LOC491788, RAB23,
NIPSNAP1, BLTP2, RNF182, ATRAID

Predicted targets, score 90 to 100 (10):
EIF3J, VIPAS39, THAP9, CSRNP1, SUSD6, PRRC2C, MRPL10, ATP6V0A1, NR2C2, GID8

Transcript models since retired from RefSeq, score 80 or more (77):
XM_005633529, XM_005633525, XM_005635275, XM_005631959, XM_005628465, XM_005637447, XM_005634259, XM_005634698, XM_014116556, XM_014108755, XM_014119796, XM_005641481, XM_005640872, XM_014108754, XM_005637456, XM_005617441, XM_014108913, XM_005635274, XM_014111506, XM_014113736, XM_014111509, XM_014111212, XM_005628466, XM_014116007, XM_005641483,
XM_005626219, XM_005637455, XM_014117468, XM_014113733, XM_003432483, XM_014111508, XM_005641482, XM_005633526, XM_014110382, XM_014113731, XM_014113734, XM_005622532, XM_014121602, XM_541027, XM_545767, XM_014115502, XM_005637451, XM_005634260, XM_549074, XM_005637446, XM_005634261, XM_005631958, XM_014108756, XM_014118253, XM_844487,
XM_014108722, XM_005637448, XM_535888, XM_014117469, XM_005639941, XM_005626015, XM_014106709, XM_005615636, XM_005637450, XM_014111505, XM_014122621, XM_547874, XM_014108912, XM_005626014, XM_014116753, XM_005637454, XM_014108721, XM_538509, XM_014108757, XM_014108724, XM_014113735, XM_014113732, XM_005637445, XM_014110380, XM_005637449,
XM_014111507, XM_005633528
